Organism: Rattus norvegicus
Source: MSigDB C2, Enrichment Map gene sets
Note: members projected from human orthologs

Genes (30):
Ptpn11, Gria2, Myl2, Jup, Pik3r1, Dctn1, Cttn, Daglb, Rac1, Mapk8, Dagla, Fer, Rhoa, Pip5k1c, Gsn, Cdh2, Cnr1, Ctnna1, Plcg1, Mapre1, Ptpn1, Kif5b, Gja1, Axin1, Ctnnb1,
Camk2g, Gap43, Lrp5, Ctnnd1, Fgfr1

Pathway: PID_NCADHERIN_PATHWAY
